microRNA set: calcium ion transmembrane import into cytosol
Species: Homo sapiens
Database: miEAA, miRPathDB GO Biological process mature

microRNAs (3):
- hsa-miR-185-5p
- hsa-miR-4670-5p
- hsa-miR-1-3p
